Disease: neonatal inflammatory skin and bowel disease 1
Species: Drosophila melanogaster
Database: Alliance of Genome Resources disease annotations
Description: An autoinflammatory disease that has material basis in homozygous mutation in the ADAM17 gene on chromosome 2p25.
Identifier: DOID:0061192
Synonyms: ADAM17-RELATED CONDITION; NISBD1
Parent terms: is a autosomal recessive disease; is a autoinflammatory disease; is a myocarditis; is a Neonatal Inflammatory Skin and Bowel Disease
Evidence codes: IEA electronic annotation

Associated genes (1):
- Tace (tace): implicated via orthology, IEA based on ADAM17 (Hsa)
